GO0004806 triglyceride lipase activity
Homo sapiens, miEAA, miRWalk GO mature

microRNAs (11):
- hsa-miR-193b-3p
- hsa-miR-1-3p
- hsa-miR-138-5p
- hsa-miR-19b-3p
- hsa-miR-124-3p
- hsa-miR-29a-3p
- hsa-miR-148b-3p
- hsa-miR-186-5p
- hsa-let-7b-5p
- hsa-miR-335-5p
- hsa-miR-155-5p
